Streptococcus alactolyticus: curated Gene Ontology annotations
Source: UniProt-GOA
Evidence codes: ISS sequence or structural similarity

superoxide dismutase activity (molecular function, GO:0004784)
- sodA (Superoxide dismutase [Mn/Fe]): enables, ISS
